InterPro Predicted Protein Domain Annotations
Organism: Homo sapiens
Source: Harmonizome
Protein domains predicted for gene products based on sequence similarity to known domain signatures

## Sde2 N-terminal domain
Genes: SDE2

## Chloride channel ClC-3
Genes: CLCN3

## GPCR, family 2, secretin receptor
Genes: SCTR

## Insulin-like growth factor-binding protein 6
Genes: IGFBP6

## Neural proliferation differentiation control-1
Genes: NPDC1

## T-cell leukemia translocation-altered gene protein
Genes: TCTA

## Exportin/Importin, Cse1-like
Genes: CSE1L, IPO7, IPO8

## Leucine-rich repeat-containing protein 4C
Genes: LRRC4C

## Allograft inflammatory factor 1-like
Genes: AIF1L

## Elongation factor 1 beta central acidic region, eukaryote
Genes: EEF1B2, EEF1D

## Probable inactive ribonuclease-like protein 13
Genes: RNASE13

## A-kinase anchor 110kDa
Genes: AKAP3, AKAP4

## DNA-directed DNA polymerase X
Genes: DNTT, POLB, POLL, POLM

## Ribosomal protein S5/S7, eukaryotic/archaeal
Genes: RPS5

## Myb-related protein A
Genes: MYBL1

## Biogenesis of lysosome-related organelles complex 1 subunit 5
Genes: BLOC1S5

## Mitochondrial inner membrane translocase complex, subunit Tim17
Genes: TIMM17A, TIMM17B

## A-kinase anchor protein 9
Genes: AKAP9

## Heavy-metal-associated, conserved site
Genes: ATOX1, ATP7A, ATP7B

## Thiouridylase, cytoplasmic, subunit 2
Genes: CTU2

## Helicase Helix-turn-helix domain
Genes: WRN

## Interferon gamma
Genes: IFNG

## Translation initiation factor 3 complex subunit L
Genes: EIF3L

## Lysophosphatidic acid receptor
Genes: LPAR1, LPAR2, LPAR3

## Replication factor Mcm10
Genes: MCM10

## Pyruvate dehydrogenase (acetyl-transferring) E1 component, alpha subunit, subgroup y
Genes: PDHA1, PDHA2

## Domain of unknown function DUF1771
Genes: N4BP2

## Quinonprotein alcohol dehydrogenase-like domain
Genes: AASDH, EIF2AK3, EMC1, ERN1, ERN2, FAM234B

## Stomatin family
Genes: NPHS2, STOM, STOML1, STOML2, STOML3

## Phosphatase and actin regulator 3
Genes: PHACTR3

